# trident

Organism: Drosophila melanogaster
Source: FlyBase phenotype annotations (phenotypic class, or the anatomical structure affected)

Region of mesothoracic tergum defined by a trident-shaped pattern of dark pigmentation.

Genes whose perturbation gives this phenotype (16):
- sup (superwith): sup<1>
- dfa (deformed antennae): dfa<1>
- e (ebony): e<TW1> PMID:17660557
- CG11444 (uncharacterized protein): CG11444<BG01894> PMID:24931409
- sno (strawberry notch): sno<6>
- tri (trident): tri<1>
- Ype (Yippee): Ype<eb>
- ml (minute-like): ml<1>
- mel (melanized): mel<1>
- mk (murky): mk<1>
- ptg (pentagon): ptg<2>; ptg<1>; ptg<3>
- tai (taiman): tai<BG01746> PMID:24931409
- trb (thread bristle): trb<1>
- b (black): Adc<b-1>
- Pu (Punch): Pu<rv>
- pyp (polyphene): pyp<1> (male)

Identifier: FBbt:00004581
Parent terms: is a region of integument; part of mesonotum
